# hsa-miR-548i

Organism: Homo sapiens
Source: DIANA-TarBase v9

Targets supported by Chimeric fragments (2):
EIF5B, XPO4

Targets supported by PAR-CLIP (116):
AGO4, ANKIB1, ANP32A, ANXA5, AP2A1, ARF6, ASH1L, B2M, BMI1, CAPZA1, CD2AP, CDV3, CFAP97, CHST15, CNOT6, CORO1C, CPNE8, CPSF7, CXXC4, DCP1A, DDX6, DENND1B, DGKH, DNAJB4, DUSP14,
EAF1, EDEM3, ENPP4, EPHA7, ETFA, FBXL5, FBXO3, FGF2, FNDC3A, FOXN3, FRS2, G3BP1, G3BP2, GOLPH3, GPR63, H4C8, HECTD1, HIF1A, HIP1, HNRNPH3, KHSRP, KLHL14, KLHL15, KPNA1, LRRC40,
LTA4H, MAPRE2, MCL1, MDM2, MSI2, MTDH, NCAPG, NEO1, NFE2L2, NFIB, NFKB1, NKTR, NOCT, NOTCH2, NR1H2, NR6A1, NSD1, OTUD1, PALM2AKAP2, PAPOLA, PBDC1, PCBD1, PDE7A, PHF6, PPFIA1,
PPP3R1, PSKH1, PSMA4, PSMA5, PSMB6, RAB11A, RAPGEF2, RBBP6, REPS1, REST, RPRD2, RRAGA, SAT1, SDE2, SEPTIN2, SF3B3, SH3PXD2A, SLC38A1, STK38, TIMCC, TNPO1, TRA2B, TRIM28, UBE2A, UBE2D1,
UBE2F, UBN2, UBQLN2, USP46, USP9Y, VAPA, VEZF1, VEZT, WAC, XPNPEP3, YTHDF3, ZBED5, ZNF410, ZNF460, ZNF644, ZWINT
